phosphoric ester hydrolase activity
Rattus norvegicus, Gene Ontology annotations

Catalysis of the reaction: RPO-R' + H2O = RPOOH + R'H. This reaction is the hydrolysis of any phosphoric ester bond, any ester formed from orthophosphoric acid, O=P(OH)3.

Identifier: GO:0042578
Parent terms: is a hydrolase activity, acting on ester bonds
Child terms with annotated genes: phosphoric diester hydrolase activity (87); phosphatase activity (265); triphosphoric monoester hydrolase activity (1); diphosphoric monoester hydrolase activity (1); phosphoric triester hydrolase activity (2)
Aspect: molecular function
Further genes annotated only to more specific terms: 349
Evidence codes: IEA electronic annotation

Genes annotated directly (2):
- Fbp2 (fructose-bisphosphatase 2): enables, IEA
- Fbp1 (fructose-bisphosphatase 1): enables, IEA
